# ENTHD1

Organism: Homo sapiens
Source: miEAA, miRTarBase mature

microRNAs (67):
hsa-miR-1277-5p, hsa-miR-1470, hsa-miR-1909-3p, hsa-miR-190a-3p, hsa-miR-2115-5p, hsa-miR-219a-2-3p, hsa-miR-219b-3p, hsa-miR-223-5p, hsa-miR-2276-3p, hsa-miR-2278, hsa-miR-25-3p, hsa-miR-297, hsa-miR-3120-3p, hsa-miR-3120-5p, hsa-miR-3125, hsa-miR-3140-5p, hsa-miR-3148, hsa-miR-3175, hsa-miR-32-5p, hsa-miR-329-3p, hsa-miR-335-5p, hsa-miR-345-3p, hsa-miR-346, hsa-miR-362-3p, hsa-miR-3620-3p,
hsa-miR-363-3p, hsa-miR-367-3p, hsa-miR-3916, hsa-miR-3924, hsa-miR-3973, hsa-miR-4288, hsa-miR-448, hsa-miR-4643, hsa-miR-466, hsa-miR-4667-3p, hsa-miR-4680-3p, hsa-miR-4732-5p, hsa-miR-4772-3p, hsa-miR-4789-3p, hsa-miR-4789-5p, hsa-miR-501-3p, hsa-miR-5011-5p, hsa-miR-502-3p, hsa-miR-511-3p, hsa-miR-516a-3p, hsa-miR-516b-3p, hsa-miR-548ao-5p, hsa-miR-548ax, hsa-miR-5585-5p, hsa-miR-567,
hsa-miR-574-5p, hsa-miR-586, hsa-miR-6077, hsa-miR-628-5p, hsa-miR-632, hsa-miR-642a-5p, hsa-miR-6510-5p, hsa-miR-6722-3p, hsa-miR-6731-5p, hsa-miR-6859-5p, hsa-miR-6867-5p, hsa-miR-6888-3p, hsa-miR-7162-5p, hsa-miR-8085, hsa-miR-8485, hsa-miR-92a-3p, hsa-miR-92b-3p
